# negative regulation of chromatin organization (GO:1905268)

Organism: Saccharomyces cerevisiae
Source: YeastEnrichr library GO Biological Process 2018
Set type: genes annotated to a Gene Ontology biological process

Genes (9):
ADR1, CHD1, HHO1, ISW1, NSI1, RAP1, RTG2, TBF1, YTA7
